Organism: Rattus norvegicus
Source: Rat Genome Database Pathway Ontology annotations
Evidence codes: ISO sequence orthology

Genes annotated directly: ISO from SMPDB (27):
Ptges, Alox15b, Cyp2j4, Cyp4f6, Ggt1, Ptgds, Ptgs1, Alox12, Alox5, Tbxas1, Cyp2e1, Alox15, Ephx2, Lta4h, Alox12b, Ptgs2, Cyp2u1, Ltc4s, Cyp2b3, Pla2g4b, Akr1c3, Cyp4f18, Prxl2b, Cyp2c79, Gpx1,
Ptgis, Cbr1

Pathway: diflunisal pharmacodynamics pathway
The pathway of diflunisal-target interaction and of the biochemical or physiological responses to drug. Diflunisal is an inhibitor of cyclooxygenase enzymes used in the treatment of pain and inflammation. Genetic variations can cause differences in the response of the organism to the drug.
Identifier: PW:0002081
Parent terms: is a diflunisal drug pathway
